Mouse Motor Cortex-cluster-Microglia
Mus musculus, Enrichr library Azimuth 2023

Set type: marker genes of a cell type
Resource: https://azimuth.hubmapconsortium.org/

Genes (9):
- Tanc2 (tetratricopeptide repeat, ankyrin repeat and coiled-coil containing 2)
- Nav2 (neuron navigator 2)
- Csmd3 (CUB and Sushi multiple domains 3)
- C1qb (complement component 1, q subcomponent, beta polypeptide)
- C1qa (complement component 1, q subcomponent, alpha polypeptide)
- Hexb (hexosaminidase B)
- Ctss (cathepsin S)
- Tgfbr1 (transforming growth factor, beta receptor I)
- Plxdc2 (plexin domain containing 2)
